Organism: Homo sapiens
Source: Harmonizome dataset HPO Gene-Disease Associations
Set type: phenotype
Association: gene-phenotype associations by mapping disease genes to disease phenotypes
Measurement: association by data aggregation

Genes (7):
FN1 GBA1 MEFV MKKS MYD88 SCARB2 SOX18

Gene set: edema of the lower limbs
An abnormal accumulation of fluid beneath the skin of the legs. (Human Phenotype Ontology, HP_0010741)
Link: http://compbio.charite.de/hpoweb/showterm?id=HP:0010741
